Organism: Canis lupus familiaris
Source: Gene Ontology annotations
Aspect: molecular function
Evidence codes: IEA electronic annotation

Genes annotated directly (1):
- SIRT6 (sirtuin 6): enables, IEA

GO term: NAD-dependent protein demyristoylase activity
Catalysis of the reaction: N6-tetradecanoyl-L-lysyl-[protein] + NAD+ + H2O = tetradecanoyl-ADP-D-ribose + L-lysyl-[protein] + nicotinamide.
Identifier: GO:0140773
Parent terms: is a acyltransferase activity, transferring groups other than amino-acyl groups
